Factor: ETV6 (ETS variant transcription factor 6)
Organism: Homo sapiens
Source: GTRD 20.06 (part 2 of 3)
Method: at least one ChIP-seq meta-cluster of the factor in the promoter, -1000 to +100 bp from the transcription start site

Bound genes, continued:
SMUG1 KLRD1 CUL4A ACVR1 ENSG00000223741 AL160004.1 STK32C RASSF3 RAB20 SCAP METTL21A IFIH1 TRAJ48 MIR3120 CSNK1A1 TPCN1 CCDC194 LINC01227 LINC01010 GTF2H3 MAP3K21 TSPAN31 MAP4K3-DT LOC124903956 MRFAP1L1
RBM3 RN7SL473P ENSG00000279430 DARS1 PHF1 RAB7A RER1 MEF2C PRKAG2 STPG1 AC021188.1 IKBKE ENSG00000249249 ENSG00000249738 PAAF1 ARL5B ZNF331 AL449266.1 RHBDL3 USP34 NAMPT-AS1 APEX2 ANXA6 TCL1A FOCAD
ENSG00000267618 COPA MT-TG CCDC106 SLC25A5 ENSG00000217495 AC092120.1 HEMK1 CCR1 PRRG2 H2BC9 GDF15 MIR4734 POLR3E SLC35A3 GALNT6 KLHL42 CBX8 HCCS-DT AL445685.1 TLE5 HDAC7 LARP4 RHOBTB3 RCC1
NHLRC2 CBX2 PFAS UBE2D1 BRPF3 TMEM273 MIR4269 RWDD2A PCSK7 MED15 CD101 RPL32P23 SPP1 ENSG00000250299 LINC02909 ENSG00000231793 ACTR3C PDE7B-AS1 MAP3K9-DT HSPE1 EPS15 STK17B ZBTB18 CDC42EP3 SNRNP70
FCRLB ENSG00000279576 TMTC3 MACF1 DNLZ ENSG00000281126 ENSG00000278050 SLC15A4 USF2 TAF9 AC079684.1 EPOP SECISBP2L SMARCC2 THOC7 TLK2 TNS1 TTC9C ENSG00000275693 AL136146.2 PARG ENSG00000249096 RNY3P11 KIF23 SNHG17
TMEM80 RRP15 MRPL39 TNRC6B APOBR PPME1 LINC01506 RGMB-AS1 MEF2D OSBPL11 AC243960.1 SYNJ1 RPGRIP1 AC048341.2 SDE2 MIR1538 SSU72 STX16 AC103952.1 GLB1L ENSG00000258446 THAP6 LOC124900414 AC114956.1 REPS1
SAMD4B CCL4 TTC33 NAT10 USP37 KLHL9 RPRD1A PAWRP1 MON2 NPAS1 RPL7P50 TSLIG3C ITGAM MIR4519 SNU13 TRA2B DNAJB9 AF129408.1 SMPD1 LCN6 VPS13B ENSG00000232098 AL353708.3 ARL6IP4 ENSG00000176933
NICN1 JARID2 HYLS1 MBD2 ENSG00000111780 CDCA2 CD33 GPR137 SLC29A1 MIR6871 ENSG00000278144 DDIAS SVIP BLOC1S3 MIA3 ENSG00000282024 LINC02068 IL1R1 CENPL UBL3 ENSG00000226200 KCNN4 SYNE1 TRIM26 SMAP2
GNB4 RFXANK ENSG00000237380 PPP1R11 ERVK3-1 SFPQ CCNDBP1 EIF6 TIGD6 CNOT9 ELOVL6 AREL1 SLC35F2 CCT4 CTH FAM161B AC020978.4 ENSG00000267654 S100A5 JADE2 HEATR6 ENSG00000223605 LY9 TFAP2E-AS1 SORT1
RNU4-38P RC3H1 LINC02569 PTPRO GIHCG CALM2 ATP2B4 AHI1 COQ8A ENSG00000202360 PRKACA NEK8 EGLN3 TMC6 IVNS1ABP RAB5IF ANXA2R DRC10 ENSG00000232104 MPHOSPH9 RPL7AP74 CFAP74 FUCA2 CHORDC1 LENG8-AS1
CABIN1 AC096920.1 EME1 GHRL CX3CR1 ZNF101 STK4-DT GABPA ENSG00000260774 RBM45 AL732292.2 ENSG00000272438 WDR27 LNPEP LTBP3 SPATC1 LINC02898 NOL11 CMC2 ARPP19 NUTM1 BRWD1 ERMP1 NMT2 TBXAS1
PTPN12 WDFY2 RBM34 RIPOR2 AC078802.1 SLC39A3 HNRNPA1 MCAM GLYCTK LYSET CPNE7 SDF2L1 H4C6 MIR6853 EPN2-AS1 BIN2 USP3 ZNF148 CAND1 NSMF ZFAND3 RUMY2 SNORD51 PLS1 RFTN1
HEMGN ENSG00000230585 OMA1 EXTL1 NAA60 LOC124903629 ENSG00000228667 TBC1D22A DNAJC1 ZBTB4 ZNF558 AL365273.1 NUB1 AF127936.1 ITGB1BP1 TMEM87A SPPL3 BMF CISH JAK2 NOD2 MIR3142HG GNG5 PROS1 ENSG00000236008
AP003419.2 ENSG00000215154 AC002470.1 LZTR1 MRPL3 DHFR2 TBC1D19 RNU5A-8P ADPRS SLC1A1 NOXO1 AKR1B15 SLC25A38 AC008035.1 CCPG1 ZNF2 P4HA1 AL163953.1 MNAT1 RNF141 TNFRSF10D AAAS DCAF8 LRIG1 MRPL1
ENSG00000146521 ADHFE1 SEC63 HIST1H3C LBH CLN3 RNU2-6P ZNF292 PLCXD2 SULT1E1 CHFR EXOC3L1 TREX1 B3GNT7 SLC4A4 MIR4515 NAB1 NKD1 MRTFA TRPC4AP AC079171.1 ENSG00000229862 CPXM1 GNL3 SRRT
SLC35A4 NOS3 MICAL2 VPS33B-DT CPSF1 TIMM10 GATAD2B ADD3-AS1 HNRNPA0 WDR4 KRAS ETV1 ENSG00000258404 ENSG00000259115 MIR6813 DDHD1 LINC01531 PNOC ZNF598 INPP5F ROR1-AS1 STRN UPB1 SLC9A6 MT-CO1
MEPCE SIN3B PPP6C ERCC6L2 AP001363.2 GPN2 HLA-DQB1 DDI2 PPP5D1P GKAP1 ENSG00000257680 UBE4B SLC30A6 PYM1 PIGM GPR84 ENSG00000273674 MDC1 SBF2 ENSG00000220412 RAD9A ZNF280C DBNL AL117332.1 ENSG00000179141
FRG1CP ARIH2 CMPK2 PTPA C19orf48P IGLV2-28 CHCHD4 GPANK1 RNU6-951P CMKLR2 ENSG00000249372 CUL5 MSL3 GTSF1 SUGT1-DT VWA8-AS1 CEP192 SLF1 RGL2 KIF21A ANKRD55-AS1 PPEF1 AC093915.1 RGP1 CPEB2
KHDC1 ZNF121 ENSG00000233352 AL596087.3 AL137802.2 SPAST TNPO1 VMA12 BACC1 SHKBP1 DDX6 SYK BBS10 GANC EIF2B2 SEC13 PPP1R16A TMEM161B-DT DNAH7 CNPPD1 TNFRSF10C TRIM22 LIPH MCEE KNOP1
MTPAP GSTK1 NADK FIRRE MT-ATP6 CARS2 ENSG00000280331 SP5 TRIP4 FKBP2 PIGX BMP2K LRRC37A3 OSBPL10-AS1 SEC23B DAP3 PALD1 SPTY2D1 ZBED11 LINC00853 H3-3B TRAK2 SFSWAP PARP15 CORO1A
ENSG00000258384 GBP3 MYO19 CLEC17A ABI3 RHBDD2 TBL3 ENSG00000263307 ZNF738 AC021534.1 EIF4G3 ENSG00000245322 MIR1207 SIRT5 TMEM41B OXLD1 AL132801.1 WDR5B-DT TRIP12 LOC105375875 LOC105370460 SH2B3 ENSG00000272933 KLHL32 SOX12
ENSG00000279431 AC009570.1 CHRAC1 RMDN2 BET1L FASTKD5 HARS1 LRRC47 TMBIM1 ZFHX3-AS1 PIGB PRSS57 MIR3667HG ZBTB12 ZNF226 RPSAP74 ADSL RECQL ENSG00000260828 AL161756.1 TRAJ22 AL844908.2 EFCAB11 CFLAR-AS1 GHITM
ATG14 EIF2B1 SLC2A1 AC072062.1 NEIL2 MIR532 TSPAN17 ZGPAT LINC00964 DENND4A RBM22 SP110 RAB8B TSN HECTD2 PHF23 ZNF398 ENSG00000271380 RPS20 RUVBL1 G0S2 IDH1 TCEA1 NUDT3 MTIF2
SPRING1 WTAP SLC26A11 ENSG00000252211 SNUPN ENSG00000228265 SNAI1 ENSG00000283208 ZPR1 SCAF11 ENSG00000273272 SPECC1 BIVM MT-TS2 RTEL1-TNFRSF6B LOC105376314 MBOAT7 SAMD3 RPL34-DT SYNJ2BP-COX16 RPS26P21 RNU6-1013P NDE1 KLHL18 PRMT7
PEX3 STRIP1 HARS2 TRIM59 TLCD5 ACOXL ZNF366 AMPD2 CDIP1 STARD3 LILRA4 PRDM16 NEMF PPP1R3B PRADC1 RASGEF1B SEPTIN5 GTF3C3 AC108463.2 LOC124901355 IPO11 RINL LY86-AS1 ENSG00000272617 AC133065.1
ENSG00000232963 RNU7-60P AC006511.4 SFT2D3 STON2 ENSG00000273345 LRG1 PSMC2 TRDMT1 TECPR2 MED31 FFAR2 ZFP69B ELAPOR1 ZNF787 PRAME-AS CBFB HMBOX1 CCDC127 ALDH5A1 ENSG00000248925 NFKBIE SDK1 MARF1 ANGEL1
AC099541.1 PPP6R3 PRKCQ-AS1 FCRL2 ATP2A3 GPR132 VMP1 ATP5PF LOC107984948 TMCO1 DENND4B JAML PIK3CG RIMS2 CASTOR3P NUMBL ENSG00000279742 NCF2 ENSG00000272172 DBF4 NOL12 ZCCHC4 TEP1 IFI35 TNFSF12-TNFSF13
HEXA ENSG00000272677 TRAF7 CCDC7 MORC2-AS1 LAX1 JCHAIN PHF14 THOC5 ENSG00000260778 ESYT2 CCL15 FNDC3A AC011445.2 WDR70 BMS1P4-AGAP5 P2RY11 MCPH1 SFTA2 SRSF5 UBE2F-SCLY MYC SLC20A1 PDK1 LOC101928389
RPL31P29 TSG101 AC098614.1 AC003092.1 TUNAR CR2 AP000894.4 GALNT7 ENTPD3-AS1 MAF GLUL MAK16 SHQ1 COX17 SLC25A16 STRADA IL16 TRAPPC3 VGLL4 ENSG00000223799 ENSG00000237945 MORC3 SAT2 TGFBR1 LOC105376892
LYN ENSG00000226942 SLC9A1 SNORD54 AC076968.1 ST7L CD79A NUDT14 LIMS2 ENSG00000224093 ITGB2 DIP2A CDIPT SYNGAP1 ARHGDIA ABR EMG1-1 ENSG00000206145 MKRN3 ENSG00000261884 EXD3 IKZF2 ATP7A ATG16L2 ADAT1
ABCA6 AC245100.1 KIF3B COL19A1 DGKH LINC01163 AC125494.1 ENSG00000272663 ZNF528 GAPVD1 BTG2-DT UBXN10 ENSG00000267110 FAM234A ENSG00000277752 ENSG00000234350 TNFRSF10B-AS1 SETP11 DOK1 H2BC12 SELENOH DIAPH1-AS1 AURKA WIPF2 GTF3C5
CRYL1 ENSG00000253669 S100A11 TRBV29-1 NEDD1 PLOD3 RNU11 KLHL29 AC008734.2 SNORD25 RC3H1-DT SDAD1 TNIP2 DPAGT1 XTBD1 MTRF1L MARK2 POM121 CCL22 C21orf91 PON2 CCDC137P1 CAAP1 RIMOC1 NFKB2
RNF214 ABLIM1 SPAG9 MAML1 NAGK ENSG00000240050 TSPOAP1-AS1 ENSG00000274075 ENSG00000265008 CD70 B3GALT4 ZFPL1 ENSG00000279673 RNF14 STAC3 PVRIG MRPS33 MRPS31 NDUFV2 EIF2S1 CCDC88A ENSG00000255700 DTNA AC008622.2 MCMBP
PARP8 ENSG00000272931 LAMTOR5 PRIMPOL SART1 ENSG00000230832 AC100861.2 HSH2D FUBP3 ENSG00000253666 B3GAT3 HNRNPA3P16 LINC01089 DICER1 ANAPC5 HSPD1 ENSG00000224032 RGMB JUND RABEP2 TTC41P CHMP5 ENSG00000256566 KIAA0232 LINC00690
LINC01124 KCTD20 ENSG00000272146 CPSF3 ITGA2B ANAPC11 TCP11L1 GPR55 ENSG00000235297 BCL2A1 AC145285.3 LMO2 ENSG00000258101 TMC5-AS1 ADAP1 TRAJ11 NOTCH1 ANKRD11 LOC101928053 LUZP1 LINC00635 ENSG00000253261 DHRS7B DHX9 DUSP19
TJP3 SMPD2 AIF1 SYNCRIP AP000345.2 LINC01348 BNIP1 LINC03034 BIRC3 AC068831.6 EFHB UPF2 TMEM40 ENSG00000244717 NSL1 HTR5A ASAP1 PARVB RORA-AS1 RALB ENSG00000283108 GIMAP6 TUT7 ZYX TBILA
RPL6 GPR18 ENSG00000227014 PCED1B TAB2 SIDT2 MOAP1 CNIH2 ENSG00000282996 OFD1 AC026191.1 PASK HIBCH LARP4B IRF8 MIR4422HG HERC3 TLE4 TEX10 PIERCE2 TIMM29 AC084082.1 AC027644.3 UPF3A ENSG00000228144
ACSS1 PIBF1 OSBPL9 GTF2A1-AS1 AGTRAP ENSG00000235813 MKRN2OS TMC8 C10orf95-AS1 TLR5 FAM135A ENSG00000278013 S100A4 SNX13 ENSG00000279901 N4BP3 ENSG00000262001 VAV3 CCDC86 PSD4 RHEX ZBTB47 ZFYVE9 TTC9 TRAJ7
IKBKB-DT TBC1D13 NAXD-AS1 XYLT1 ENSG00000277427 THAP7 MPG B4GALT6 AL662884.1 DIDO1 TBC1D5 FAM81A ADAP2 ECI1 SLC43A3 AMACR AC005537.1 AK3 CCDC18 ME2 H1-3 SNHG11 AC134043.2 NR1D1 ENSG00000254536
NANOS1 LOC105372295 AC023389.1 LPCAT4 ZFHX4 MIR4801 AC106028.2 ENSG00000255992 COMMD5 AC008875.1 STX6 GALC MOSPD3 NOM1 DCP1A ZNF669 PARM1 TFAP4 WASL-DT IDS LMF1 ENSG00000279489 MT-TQ ECHDC1 PLD3
CXCR4 MANBAL AC004771.4 ARID1B RALGDS ARHGEF3 RMI2 ENSG00000270902 ZNF692 PHB1 PHC3 SLC20A2 NSD3 DCP1B PVT1 SCRN3 TSPAN1 UXS1 NSMCE2 EEF1B2 WDR11 CNOT8 ZMAT3 COASY WDR41
SNTB2 ENSG00000231154 FRYL PURA ABHD12 AC090340.1 MIR4530 AC100778.3 ENSG00000229539 KIF18B GPR17 BCAR3 LINC00184 SLC35A2 CCZ1P1 DQX1 SLC12A2-DT ZFP1 AL133268.3 ETV6 PNP FCRL4 EIF4E2 FAM227B RABGGTA
RNF166 AC116025.2 AP001107.2 SLC16A7 MAN2A2 ENSG00000159216 MKLN1 COTL1 AC245014.3 ESPL1 RUSF1-DT POLR2C MIRLET7I ZSCAN12 HIF1AN ZNF8 VPS50 SNX3 DTNBP1 IL5RA LEF1 ENSG00000223745 ENSG00000267591 AC074050.2 ZMYND8
LMAN2 ENSG00000237004 AC008149.1 UBR1 ENSG00000266891 RNASET2 DNASE1L3 LINC00856 CCDC163 HIST1H3B HYDIN ENSG00000226535 PSIP1 PANX1 IGLV6-57 BLM MAPRE2 LINC01144 HNMT ENSG00000163156 TAX1BP1-AS1 TRIM59-IFT80 DPP9 RNU6-1231P CEP170
MDH2 TMEM62 LINC01619 MIR4729 SMU1 RNU5B-4P TEDC1 COQ4 F12 LCORL PIGV SLU7 LRRC43 ESRP2 DOHH ENSG00000124224 SYAP1 UBE2H RIN2 ST8SIA1 NUDT9 SOD2 ZBTB40 MRPL20 TMEM39A
ZBTB43 MRPL21 ENSG00000270299 XPO1 FOXP4-AS1 KAT7 RPL23 AL355297.3 SLC60A2 PSMB4 MCM3 OSGEPL1-AS1 B3GALNT2 NEURL2 ENSG00000267583 CBR3-AS1 CHPF TLCD3B EXOC2 BUB3 ZNF271P SECISBP2 ZNF436 IL18BP NDUFA6-DT
PFKL ATP11A SBNO1 CREB5 TMEM87B MS4A14 ZDHHC4 SLC45A4 AP001189.4 VTRNA1-1 ENSG00000234663 AC138057.1 EED PLEKHM1 LOC101928893 ARID4B CD226 EFNA5 SRSF11 MIRLET7A1 TMEM154 GOLPH3 ENSG00000268804 KIF2A USP14
RNU6-403P ARF1 AC021422.1 LINC02391 SLF2 BIN3 DOCK2 MCTS1 ZNF408 WDR1 TAF1A ARMH3 RPL30 CTU1 NPW PTPN22 SAR1A ENSG00000225760 CCL25 SLC1A5 MFAP4 ZNF549 ATIC SDF4 XRN1
RTN4R MMP9 SETBP1-DT VAV1 ENSG00000227706 RPL26P29 EBNA1BP2 TRAM1 MROH5 KMT5B SSR1 TPM1 FLYWCH1 ATP2C1 DXO AP4E1 RTEL1 PPP1R21 AC009086.2 ACSS2 MTG2 AC008735.2 PCED1A AC104461.1 ENSG00000268744
SMIM36 AC005540.1 CCL4L2 MIR4425 RPL12P12 PLD6 TSSK6 ZNF529 NTMT1 FMNL1 CASP4 MIR4645 PPP1CC ENSG00000261220 RN7SL592P IFITM1 HAVCR2 INTS9 IGLL1 FZD1 ENSG00000214145 ACRBP C11orf68 RNU7-38P GSR
LINC02757 ZNF436-AS1 NIBAN1 AMBRA1 ATG7 UBE2L5 ENSG00000281010 ENSG00000255518 SMARCAD1-DT CCDC77 AC084036.1 MIDN ARSB ADGRG1 SETDB2 ENSG00000270024 FCHO1 ENSG00000255292 PABIR2 PDAP1 MCRS1 TAFA2 ACSF3 MSI2 RNVU1-32
CWC22 ST3GAL2 CPEB4 STRADB RNU4-2 MRPS31P1 TMED7-TICAM2 AP001267.4 SLC35E1 PHTF2 ENSG00000229388 GTF2E2 TNF FBXO34-AS1 MREG ZMYM5 FBXO36 LOC105374901 GSPT1 LOC124902923 WDR26 RSPO2 PLEC LARP1 ENSG00000260093
TSEN15 AC011815.1 HCK CD53 ENSG00000260148 ADD3 MB RPL12 TRIM47 LOC100422399 NUBPL HERC5 DPEP1 SLC75A1 ENSG00000254929 PIGO MIR6747 MTUS1 RAD51B MED4 ENSG00000261717 NUFIP2 HIRA YPEL1 DECR1
ZNF175 ENSG00000226767 FAM174B GSN AL050403.2 RARA ZBBX OSGEPL1 TNIK MARS1 MIR3681HG FAM32A ENSG00000253269 PLEKHM3 ITPR1 EDDM3B FDPSP9 LRWD1 AL391863.2 INTS3 AC079336.1 SMIM15 SETBP1 MT-TF IWS1
LOC100128059 TSPOAP1 ENSG00000274086 IGHVII-43-1 RHOT2 AL662844.4 ITPKB IL6ST STAG2 DGLUCY POLR2I MED27 TRAM2-AS1 NAP1L1 CEBPE ARHGAP29 AC004771.3 KDM4D ENSG00000228043 ENSG00000264070 MYO5B DNAAF5 MT-ND1 ZNF333 HMGN1P33
SDCBP2 TTC7A AC111170.1 TEC AC009961.1 HNRNPC ZC3H6 PIK3CA ENSG00000279119 SNRPC EHMT1 FNTB ENSG00000278962 NAT1 AL137779.1 ELP3 CD1C ANKIB1 IVD NAE1 CDPF1 ENSG00000234568 ENSG00000280161 ITPKA ENPP3
MIR6821 HCP5 PTPN7 CPLX1 CTDSP1 FAM111A PIH1D2 TTC5 P4HA3 GSDME GALK2 YTHDF2 GEMIN8 BAG1 ZNF684 ZNF799 EBAG9 RFFL HEBP2 MRM2 RNU1-19P NFKBIA ZBTB45 BCL2L13 MIR3945HG
ENSG00000268267 PHB2 COX7CP3 MTOR KCTD1 PAQR8 TNFRSF10A-DT ISG15 FRA10AC1 ENSG00000254732 FBXO11 LOC105370489 NUCKS1 IBA57-DT NIN C15orf62 PPP1R9B CYP51A1-AS1 DCUN1D1 MTX2 UNC119 ZKSCAN2 FGFR1 HMGN1P32 LYSMD1
Z98884.1 RPL31 MARCHF5 FCRL5 ENSG00000276116 MUC20 MIR4777 ARHGAP31 NSUN4 FABP5P3 IPPK ACTA2 LINC01686 AL450468.1 SLC30A6-DT RERE TFG TOP3A ENSG00000272259 PRELID1 PACC1 OIP5-AS1 RNPEP RPL29 RNA5SP155
MTMR4 LINC01152 RBCK1 ZNF791 ENSG00000246889 CWC27 P2RY12 DCPH1 NUFIP1 CTSS ENSG00000270593 ENSG00000230284 LINC01020 GTF2H1 SNORD27 CLDND2 LINC00886 TIRAP-AS1 LINC02139 HHLA2 TATDN3 ZC3H7B RAC2 H2AC11 GPR183
AKIRIN2 DNAJB4 TSC22D2 CIAO2B RNU4-83P CLEC2D RFX3 WT1-AS MLX AC004053.1 DHX15 CT66 ZKSCAN1 RPL36A RMC1 LOC100506235 PLXNC1 PFKP ACCS TMEM156 CHD8 ENSG00000267582 RIF1 ALPK1 ENSG00000280138
GM2A LRRC37A6P THAP9-AS1 ENSG00000277782 TOMM7 ANAPC16 CUTA MIR22HG AP005482.2 SMG7-AS1 ENSG00000236617 BRD2 AC013394.1 KRR1 ADORA3 FLVCR1 PXK NXF1 AC104123.1 AC107074.1 IGF1R CD80 RBMS3 ENSG00000255121 CCT8
LOC101929698 ZNF106 PEMT NFS1 GNPTG GARS1 P2RX5 TRMT10A DUSP2 POLDIP2 SERF2 RGL1 EFEMP2 NSMCE1-DT REPIN1 PYGB ATG12 GGA3 ENSG00000145075 CCNB3 MTUS2 HAX1 TACO1 KYAT1 AC104389.5
BAG3 AL357033.3 KANSL1L SLFN5 SLC41A2 MIER1 TPTEP1 DEPDC5 FAM50B F8 SLC2A9-AS1 NME7 SOS1 C11orf24 FSCN1 ENSG00000272086 PPID AC087623.2 MIX23 INPP4B ENSG00000064489 ENSG00000256164 ATP9B ENPP2 ENSG00000273257
STX3 AL021878.2 ENSG00000282199 FAF2 SLX4 RPS4X AC009831.1 ISLR2 EMC1 FAM8A1 SAC3D1 SYNRG PLEKHA3 VPS51 CCL17 ENSG00000260498 REXO4 DDX56 JPT2 KDM5A ZNF821 EPCIP-AS1 ENSG00000258373 RPL27A ENSG00000257953
TLR4 ACSL1 MT-TS1 TRMU ZNF45 ENSG00000247199 PRRT1 AL049780.2 INO80C RASGRP1 FCRLA SCN9A APOL6 RAB30 RESF1 TRIM69 KLHL6 CYB5B UCHL5 VPS37B AP3S2 GUK1 TAF1A-AS1 MSC-AS1 KIFBP
SLC35B2 SLC16A13 CRLS1 LENG8 FMR1 C1RL GTF2A1 IRF2 AC084125.3 PPP2R5C CGAS STX18-AS1 KIAA0586 NFATC3 LAMTOR4 MGRN1 TATDN1 IFI27L1 RTCA MIR4291 ACTN1 ELMO1 PPP3R1 CTDSPL2 PIK3R1
LOC105378209 MS4A1 SIPA1L1 PRKRIP1 PSMB10 ENSG00000279164 TBPL1 MIR320B1 RNPS1 CTNNBIP1 OVOL1-AS1 SNORD12C ANKRD17 AC008494.3 SERTAD2 VPS29 LINC02739 MCCC2 C8orf44 CBX5 ENSG00000277188 JUN DOCK11 HNRNPUL1 LSM14A
ABI1 TIPRL FYTTD1 AC015849.2 ENSG00000275198 ELMO2 LZTFL1 ENSG00000229647 EPDR1 CFL1P1 CUEDC2 AL357054.4 RNASEH1 UBXN1 Z82244.2 ANKRD44 ENSG00000258677 ENSG00000253445 PECR USP28 CPNE8 ENSG00000229715 INPP5D SLAMF6 CEP120
CTBP2 ANTKMT ZNF623 AP005264.4 KLHDC4 VCF2 SLC27A5 CLPTM1L ENSG00000275645 PARN TAF1D AP001160.3 UBE2Z SMARCAD1 BCKDK SAV1 ARHGAP21 EPB41L2 CES1 CAMK1D PUM3 INTS1 METTL23 SNORD13 KRCC1
STAT1 MIR4434 MIR3613 HIPK3 MRPS31P5 DTNB AGGF1 CERS5 ATG16L1 RNU6-169P AC138123.1 DSCAML1 SDCBP2-AS1 ZNRF1 NDUFAF7 PTPRC ENSG00000267581 CRKL NOP53 RGS22 FOXRED1 ANO6 CR936218.1 SCARNA13 SRSF4
GATAD1 PPIL6 ENSG00000279446 ZFYVE26 ZNF224 AL645939.4 LOC102723701 LOC102724159 LINC01053 ANKRD40 ENSG00000258256 SLC12A2 H2AC25 TP63 ODAD1 RFC1 PTTG1 GPAT4 TACC2 BFAR TSGA10 LOC124907725 C6orf62 AC005342.1 CTSA
ENSG00000273047 MAGEF1 NOL10 PTDSS1 NUP214 TFEB CYP2R1 AC007991.2 BBC3 NRROS ICAM4 SNRPA1-DT ENSG00000238063 TGFB3 TNFRSF14 RNF138 SRD5A3-AS1 IL2RB COX20 ZNF514 TMEM186 RANGAP1 ELP2 SYMPK SNHG12
MAX ZC2HC1C PUDP C12orf75-AS1 LOC105375924 RN7SL36P ATP6V0A2 FCF1 TBX18 UPP2 SRSF9 HLA-DMB INCA1 AC093916.1 ABRACL TXNDC9 ENSG00000215447 WDFY3-AS2 ENSG00000269188 LRP3 ANXA11 GPR157 ZPBP ENSG00000230290 MIR27A
RCAN1 CSTPP1 MIR4526 AP2B1 SYT9-AS1 AC100830.2 RRM2B ACTR8 TAF4 BTK FBXO6 NOTCH4 DNAJC25-GNG10 IL17RD AL645941.3 DDX49 SEC31A ENSG00000227028 SSBP1 ENSG00000262633 MPC1 RNPEPL1 TANK GANAB MTERF4
TPI1P2 SNRNP27 DDX23 SCYL2 CCM2 STMN3 ATF1 SAXO1 LOC105378242 TRIM4 BAZ1A AP001062.2 GRAMD1B DCAF11 MYLIP ENSG00000257839 AIDA DHTKD1 NCOA3 ENSG00000254687 LY86 RAB21 LRRC27 WDR3 AC005757.1
ZNF511 SEC14L1 MATN1-AS1 TCEANC2 SORBS1 CR1 HTATSF1 MOB4 ARL14EP TNK2 RPL18 LIME1 PHF11 ZNF595 NSMCE3 DCAF13 SMIM19 TESPA1 AP001412.1 SPACA3 AL158211.2 KHDC1-AS1 DNAJC25 ENSG00000237590 LINC03062
USP53 HNRNPDL HNRNPUL2 GPATCH4 GSPT2 RNFT1-DT LINC02028 PTK2 DDX51 NHEJ1 SCAMP1 DPP8 CTNNB1 RNU7-30P ENSG00000259826 CAPRIN2 AC103724.3 FBXW5 CEP57 TMEM70 CHAF1A ENSG00000259080 ZFP64 ADAT3 PRORP
ZNHIT1 TRIAP1 RPS9 GOT1 NSMCE1 DNAJC7 CDV3 LINC01413 VPS16 CCL3 SMAD4 CDYL ZNF578 RILP NUDT15 CD55 SSPN-AS1 ARHGAP15 ENSG00000283224 RAP2C ATP23 GTF2F1 TYMS ENSG00000225979 RNF20
UBE2D2 EAF1 ARRDC3 SPAG8 DEK ELN LY96 ADGRG5 PPM1K RANBP2 UPRT ENSG00000260031 BIN1 ENSG00000227160 COX8A QRFP ENSG00000257065 C20orf204 RNVU1-21 OSBPL3 FCGR2A TCF3 ZNF654 CCDC112 MIR3155A
DGAT2 PRKAB2 ENSG00000270269 MALAT1 CIP2A MUC12-AS1 KDM2A PRKRA RAP1GAP2 ATP6V0D1-DT FHIT CNIH1 PPM1A RMND5B CCNT2 DYNLL1 UFSP1 ENSG00000255073 CAPZA2 ENSG00000248755 ENSG00000225720 JMJD4 HCFC1 TNFSF13B ENSG00000251131
ANKRD10 MTFR2 ENSG00000273154 LOC124902752 S100PBP TIMM10B GCFC2 ENSG00000269403 MKKS IFIT1 MAP1LC3B2 UBR5 DCLRE1B FBXL9P AC022182.1 MSMP MIR4674 OVCA2 SORBS3 MICU2 ENSG00000185168 AC022726.2 ENSG00000248884 NFKB1 AC093503.1
ENSG00000276784 AHCYL1 ENSG00000225205 GPR160 SYNPO2L KLHDC7B ENSG00000260927 ENSG00000229291 MIR4493 SF3A3 SNHG15 DPF3 KIF13A ERLEC1 ENSG00000229228 AC009630.2 VPS53 KDM4C USP34-DT SCG3 TCP11L2 PTGER4 EOLA2 RIC8A ZNF512B
FYB1 MRPS23 ENSG00000255050 MT-ATP8 ENSG00000262587 AC142472.1 ENSG00000214347 DESI1 SHOC2 ENSG00000249334 DMXL1 TGOLN2 SFXN2 NUDT13 ABT1 IL5 TOR1AIP1 RAD9B ELF1 TMEM33 SNORA16A NME1-NME2 TERC ERAP1 ENSG00000188002
TMA16 KLLN SRF ENSG00000234784 LINC00426 MED18 DAZAP2 XRCC4 TTYH2 API5 ETAA1 ZBED4 MCFD2 FBXW7 ENSG00000260729 RNF216 BTF3L4 SERPINE1 IGHV3-63 LINC00689 WDR11-DT RN7SL688P CDKN2AIP DMTF1 UBE2L3
TCHP POLM HDAC6 WDFY4 ARPC2 MIR620 AC010761.6 SEPTIN11 ZNF696 IRF2BPL H4C8 GLRX EMC4 FAM131B-AS2 ENSG00000279368 MFF UNC45A PRKCB ENSG00000219487 OPRL1 HLA-DPA1 YES1 C2CD5 ZNF704 BANF1
PEAK1 ACAA1 C12orf76 ENSG00000251015 TMED7 SCAI SPATA4 AC008507.2 SATB1 KLRK1-AS1 SP140 ANKRD24 ENSG00000261067 RPS19BP1 EML1 TIPARP MBOAT1 JPX ENSG00000280166 ALG10 RPS17 ENSG00000248503 ENSG00000254134 DOCK8 ENSG00000235944
MRPL53 FRG1HP AC027682.3 AP4M1 BAHCC1 ZNF740 AP003354.2 LRRC8C SLC71A3P NOP16 TMEM167A ANKRD13D PANK2 CD48 NCBP3 PEX6 TRAPPC14 CCDC9 SULF2 PRPF18 PFN4 LUC7L3 LOC105375903 FCMR UBE2D3
PPAN-P2RY11 RETREG2 JOSD1 CCDC71 RND2 POLG2 ENSG00000204709 ZWILCH CTNNA1 PHLDA1 CNBD2 MX2 ENSG00000243501 RPS25 RGS12 SUPT7L PPP1R35 CD28 IL12B ST3GAL5 LARS2 DNAAF10 PPP1R18 AC016687.2 HCLS1
SLTM WDR44 ENSG00000111850 LRFN2 ANKH ENSG00000230428 LOC101927572 RHBDD1 MLST8 STK36 SLX4IP COA4 AC068473.5 AC007639.1 EOLA1 USP30 ARID1A GABPB1 G2E3 ATL2 TRD-AS1 ENSG00000238045 RCBTB2 TNFRSF17 ENSG00000230185
PNPLA8 TLK1 LST1 AHSA1 FARP1 SEPHS1 ENSG00000268061 TM4SF19-AS1 TGFB1 ELOVL5 CMAHP CREBZF CDK6-AS1 RAP2C-AS1 USP8 NEDD9 EHF SHLD1 C17orf100 TBC1D10C SLC3A2 INTS4 ORAI3 ZNF235 GAD2
MFNG ENTR1 AJ009632.2 BMP2K-DT ST3GAL1 JMY CCL2 RCOR3 ASPHD2 PTPN4 CIDECP1 MTERF1 RPS27 GEMIN7 MRPS15 LIPA YRDC ST3GAL6 AF213884.3 SNORD15A PARP14 SPON2 CASP1 PARGP1 RARS1
FLCN ABCA17P NEAT1 RNVU1-3 UBAP2L EMC3 ENSG00000259953 AC006111.1 CCR4 CLECL1P CLPTM1 SCNN1G AL078612.1 ENSG00000245904 EGLN2 ENSG00000203441 PLA2G6 AC136475.7 BNIP5 HMGB1 LSG1 MIR1302-3 ENSG00000197943 RNVU1-19 PIK3R5
AGO2 NCOA2 WARS1 UACA AC119396.1 P2RX5-TAX1BP3 ENSG00000258690 ENSG00000256385 SNAP47 ENSG00000280303 FEM1B HSD11B1 GSDMD TET2 ATF6 IL6R-AS1 AC074327.1 MAP3K20 ENSG00000260526 LPIN2 GRIPAP1 MYO1G PGBD2 PCBP1 MAP4K4
COX6A1 DUSP28 ENSG00000279775 ENSG00000237685 MZB1 SEC11A SESN3 FOXN3 ENSG00000227195 PRCP KCNK17 EDEM1 MIS12 PCBP1-AS1 BPHL MIR3188 ENSG00000237753 FBXL4 RMDN1 NUDT16L1 CORO7 ALG3 IQGAP2 ZNF775 ENSG00000279048
IK ENSG00000254638 ENSG00000253364 ZKSCAN2-DT C10orf88 HECW2 ENSG00000267375 CYFIP2 DERL2 ELAC2 CHST7 HIF1A-AS3 AC133961.1 AAR2 AC242426.2 ARK2N FANCL OCIAD1 TRAF1 LOC107984970 ENSG00000279329 ENSG00000188185 ZNF780B ARHGAP45 MS4A7
PTPN1 DLGAP4 SMIM14 MRPS14 SUMO1 CSTF2 AP5M1 ENSG00000226212 VWA1 ENSG00000283138 EVI2A SPRED2 CCDC97 METTL18 TBC1D15 BCL3 R3HCC1 TNFSF12 NAGPA LGALS8-AS1 SASH3 WDPCP TMEM128 ENSG00000259251 TTC9-DT
RIC8B TAF1C MIR4482 SMPD4 PSMB9 ANKRD13C CUL7 LINC00327 CREB1 ACTR2 SIGLEC12 MEIS2 GSTCD PRKAG1 ADAM22 ASCC1 B9D2 MIR3662 RAB3IL1 RPL5 RPS15AP29 AC009495.3 PACSIN1 EPSTI1 DMWD
ALKBH4 MAPK14 EP300 NLRC3 AK6 SLC25A15 DZIP3 MAPK1IP1L AKR1A1 ENSG00000278993 KLHL5 FHL3 TTYH3 MTCO3P47 ENSG00000197536 AC073655.2 EFCAB7 APBA3 POLR2E SEMA4D ENSG00000233626 DERL3 PPIH AP003119.1 DHX36
